# HMGA2 (high mobility group AT-hook 2)

Organism: Homo sapiens
Source: ChEA3 tissue library, retina
Content: genes co-expressed with the factor in samples of this tissue

Co-expressed genes (300):
IGF2BP3 RPSAP52 UTP11 E2F3 CENPW METAP1 PHF19 TBC1D4 DLGAP5 CHEK1 GTF2H2C_2 DHFR CDCA4 GLRX3 AP000580.1 CDKN3 PAICS PARPBP ADK CENPH CIP2A LRR1 PRR11 GTPBP4 RPP40
GTF2H3 KNSTRN SLC45A3 SKA3 PDCD11 MAD2L1 WDHD1 HMGA1 FOXM1 CENPU WDR36 GINS4 DHFRP1 SUN3 CDC123 ACTR3 UCHL3 RECQL GRK5 BMAL2 EFHD2 F12 PCGF6 KLHL17 NLN
STEAP1 REP15 RUVBL1 RUMY1 RAP2B NCAPH UBE2T PPRC1 SSBP1 FSCN1 RUMY3 TRIM59 PBK C12orf75 RGS10 NPM1 CKAP2L NOP14 TERT NUDT15 ARF6 USP13 IKBIP RACGAP1 MELK
DBF4 BUB1B ARHGAP11A METAP2 WDR77 TFDP1 POP1 RUMY4 MCM10 CDCA8 FST KIF14 NCAPD2 RAN EIF4EBP1 XRCC3 HERC4 CDC25C TMEM44 MRPS16 DDIAS RUMY2 CDCA2 MZT1 MND1
RHOQP1 NAA50 CCT2 RPL7L1 RFC3 KIF20B NCAPG CENPA TROAP NHEJ1 DDX21 PA2G4 NUP107 NEIL3 GNB4 OIP5 POLR3G KIAA1549L H2AZ1 STX2 PSMA3 EVI2A PUS7 NOC3L TRIP13
CCNA2 TACC3 YARS2 KIF20A AL022067.1 EXO1 PUM3 SH3BP4 ABCE1 ANTXR2 DTYMK CCNJL GREM1 CCNB1 E2F7 NOP58 PTGES3 NOLC1 RAD51AP1 CPNE7 CBFB CIT TONSL FJX1 GNPNAT1
DYRK3 PIMREG PABPC4 BCL10 PFN1P6 RAD54L BUB1 PTGFR BAZ1A CDC42EP3 TXN EBPL SLC22A4 DSCC1 STK17A STEAP1B POC1A SAPCD2 CEP55 CCDC18 FOSL1 ZDHHC20 NUDT1 CORO1C CDK2AP1
RCC1 UTP20 DDN EIF2S1 PAK1IP1 ALG1L13P PHLDA1 MAIP1 SNX18P7 RHNO1 PMCH GGH SMIM15 POLQ NDC80 HLX NUDCD1 CKAP2 RPL22L1 RP11-321N4.5 MRPL51 TAF13 TCEA1P4 RRP36 RNASEH1
METTL1 GBP3 PALM2AKAP2 CENPS-CORT CENPE MIX23 CPOX HJURP UCN2 RASA3 RARS1 TTK PHLDA2 MIS18BP1 PTGER4 SERBP1 RAD18 RP1-228P16.1 RP11-561B11.2 HROB FAM216A MTG1 RRS1 DCAF4 CFL1
UTP15 NDC1 MTHFD1 UHRF1 TMSB10 PTTG1 MASTL KIF23 MRTO4 RAP1B DNAAF5 FRMD6 RP11-686D22.7 PMAIP1 ACTG1P20 DNA2 TFB1M DCUN1D5 G3BP1 CAPZA1 MTFR2 DLC1 SH2B3 BATF3 PI4K2B
PLEKHN1 SGO1 CNOT9 TMA16 CENPK ALDH18A1 DNAJC25-GNG10 AURKB SRPX RPE SNRPF INHBA CDK1 UGCG NIT2 ERLIN1 BIRC5 ABC13-47488600E17.1 KIF11 NEK2 RP11-686D22.3 POLE2 GAR1 PLK1 CDC20
CAD DBN1 PRIM2 SLC20A1 KPNA2 GTSE1 RRM2 IFNE DTL BUB3 OR7E38P PRR7 FAM86B3P NCAPG2 CALHM2 YWHABP2 CDCA5 AC008522.1 SLC25A3 SNAPC4 ADSS2 CASP6 VEGFC BZW1 WDR12
